Transcription factor: ZNF655 (zinc finger protein 655)
Species: Homo sapiens
Database: ChEA3 tissue library, hematopoietic
Content: genes co-expressed with the factor in samples of this tissue

Co-expressed genes (300):
RP11-113C12.8, RP11-1118M6.2, AF228730.13, QRSL1P3, KANK4, RP11-374M1.7, RP11-488L18.4, LONRF3, FHIP1B, GPR107, RP11-488L18.6, PARP6, NODAL, RBM17P3, LENG8, RBM17P2, ZNF875, TRBV25-1, C12orf42, OR7E100P, TSPAN11, RP11-575G13.3, GIMAP6, STX16, MACF1,
ETF1P1, KHNYN, IRAK4, RPEP3, SUGP2, ABC8-43014700C16.1, MCL1, TAS2R10, RP11-477G18.2, WASH5P, RPL21P5, REEP1, KLF6, RP11-407N17.2, BTNL3, GOLGA8B, CYP51A1P3, RHOU, CICP14, FUNDC2P4, GLYATL1P1, NDUFAF4P4, GAS7, KLF13, NHSL3,
MAPK8IP3, ANXA1, RP11-861E21.3, LTB4R, GRAPL, PTGER2, TGOLN2, RPL7P46, CD96, SRSF5, CDCA4P1, VIM, ADGRE5, AC093162.5, RP11-573M3.3, DYRK1A, FBRS, CDK10, LYVE1, TEX14, ARHGEF1, MYO15B, TATDN2, FMNL1, ANAPC2,
MLLT6, CCNL1, ZNF669, FOSL2, ARHGAP4, RP11-640N20.8, HOXB3, ABCA6, ADGRL4, MTND1P32, ADGRF5, JMJD7-PLA2G4B, INMT-MINDY4, DDX17, LRCH4, ATG16L2, AHNAK, AC084219.2, SERTAD2, CHPF2, SUN2, RP11-18B3.3, CYTH1, TMEM259, IQCB2P,
RP11-392C20.1, RASAL3, ZMIZ2, BRD2, IL15, SF1, WSB1, BAHCC1, LIPE, ZFAND5, AGAP9, H1-10, PPP1R15B, RBM33, AC074117.13, SRRM2, LMF2, RPSAP32, RELT, LTB4R2, RELA, HLA-B, ELF4, ACADVL, RALGDS,
TXNIP, DMXL2, DUSP15, JUNB, CSGALNACT2, EPSTI1, TACR1, PTGER4, IDS, CCDC88B, DDX39B, CATSPERT, CEACAM1, PPP1R15A, PLEKHB1, ELOA2, BTG1, PNPLA2, NCKAP1L, TRA2B, DUSP1, CSRNP1, MAFK, LIMCH1, ZC3H12A,
SFPQ, RSRP1, KCTD4, RP4-816N1.8, INPPL1, PIM3, RP5-966M1.6, PER1, NUFIP2, KDM2A, NAPB, SLC75A1, SLC18B1, GMIP, HDAC10, P2RY4, LIMD2, PLEKHM2, CCDC188, OSBPL5, GRK2, PREX1, PITPNM1, RP11-19P22.10, IER2,
NPEPL1, RP3-431A14.4, TCIRG1, RIN3, CLCN7, PHF11, DDX3X, IRAK3, TEPSIN, RP11-231N9.1, OSBPL9, SH3GL1P3, OGT, RASGRP2, ARHGAP45, MAN2C1, EMB, STIMATE-MUSTN1, NR5A2, MYO1G, OR7E4P, ESYT2, RNF166, PIK3R1, RNF213,
ETS2, JUND, FOSB, RP5-892G5.2, RAPGEF1, HLA-C, FYRD1, ITPRID2, ACIN1, TAS2R12P, AHR, TLR2, NBEAL2, RP11-958N24.1, SPI1, PBXIP1, FUT4, HLA-A, PKD1P1, CLASRP, MIDN, NUMA1, ARL8A, SNX1, TBC1D9B,
P2RX1, PLXNB2, LMBRD2, PBX2, TUBGCP6, MYO9A, RP11-443P15.2, PURB, PCGF3, OR7E10P, BTG2, PLCB2, SNRNP70, NBPF13P, PNISR, ST6GALNAC2, PRP4K, JUN, RELL1, FLNA, ATXN1L, AF011889.5, PARP10, FZD4, ARR3,
VSIR, KIFC2, ITGB2, SEMA3A, GRIFIN, STAT6, IGHVII-60-1, APBB3, SLC6A6, CPNE6, IGKV1-22, PTAR1, IL10RA, RPL13AP, ZDHHC8, ZNF316, EWSR1, PTP4A1, CH17-262O2.1, SH3BP2, SHC2, SSH3, DOCK2, PRICKLE2, ATF3,
AFAP1L2, MARK3P1, DENND3, TOP3B, CMPK1, RGL2, AC000078.5, KRT17P2, IGLVIVOR22-2, PDCD1, TBC1D10C, RP11-1212A22.1, DGKZ, RP11-510M2.8, ACAP3, REC114, KMT2D, H3-3B, EPHB6, CIC, PDE7A, MEF2D, EHBP1L1, GIGYF1, HNRNPL
